Organism: Homo sapiens
Source: miEAA, GO Annotations indirect mature

microRNAs (257):
hsa-miR-215-3p, hsa-miR-3942-5p, hsa-miR-125a-3p, hsa-miR-519b-3p, hsa-miR-6777-5p, hsa-miR-7159-3p, hsa-miR-6840-3p, hsa-miR-3175, hsa-miR-608, hsa-miR-515-5p, hsa-miR-629-3p, hsa-miR-8055, hsa-miR-664b-3p, hsa-miR-92a-2-5p, hsa-miR-4784, hsa-miR-3064-3p, hsa-miR-4719, hsa-miR-136-5p, hsa-miR-579-3p, hsa-miR-8085, hsa-miR-6757-3p, hsa-miR-6867-3p, hsa-miR-6776-3p, hsa-miR-4458, hsa-miR-4472,
hsa-miR-4677-3p, hsa-miR-19b-3p, hsa-miR-484, hsa-miR-152-5p, hsa-miR-4650-5p, hsa-miR-1267, hsa-miR-3927-3p, hsa-miR-6803-5p, hsa-miR-6878-5p, hsa-miR-4479, hsa-miR-2278, hsa-miR-6778-5p, hsa-miR-6880-5p, hsa-miR-7107-5p, hsa-miR-4454, hsa-miR-2277-5p, hsa-miR-4323, hsa-miR-27a-3p, hsa-miR-6836-3p, hsa-miR-3167, hsa-miR-125b-5p, hsa-miR-6851-5p, hsa-miR-7110-5p, hsa-miR-877-5p, hsa-miR-4469,
hsa-miR-208b-3p, hsa-miR-519e-5p, hsa-miR-6831-3p, hsa-miR-29b-3p, hsa-miR-1290, hsa-miR-520e-3p, hsa-miR-4468, hsa-miR-6858-5p, hsa-miR-146b-3p, hsa-miR-876-5p, hsa-miR-208a-3p, hsa-miR-764, hsa-miR-186-3p, hsa-miR-302b-3p, hsa-miR-5702, hsa-miR-585-5p, hsa-miR-3689d, hsa-miR-520d-3p, hsa-miR-7113-3p, hsa-miR-520a-3p, hsa-miR-26a-5p, hsa-miR-1227-5p, hsa-miR-668-3p, hsa-miR-6751-3p, hsa-miR-519a-3p,
hsa-miR-34a-5p, hsa-miR-1539, hsa-miR-6875-3p, hsa-miR-4762-5p, hsa-miR-3692-3p, hsa-miR-95-5p, hsa-miR-125a-5p, hsa-miR-4482-3p, hsa-miR-4303, hsa-miR-1234-3p, hsa-miR-4306, hsa-miR-7847-3p, hsa-miR-4293, hsa-miR-4774-3p, hsa-miR-24-3p, hsa-miR-214-3p, hsa-miR-4680-5p, hsa-miR-6807-5p, hsa-miR-6782-3p, hsa-miR-4685-3p, hsa-miR-3658, hsa-miR-483-3p, hsa-miR-6752-5p, hsa-miR-1208, hsa-miR-588,
hsa-let-7e-5p, hsa-miR-128-3p, hsa-miR-4451, hsa-miR-499a-5p, hsa-miR-3944-5p, hsa-miR-4689, hsa-miR-4500, hsa-miR-3152-5p, hsa-miR-34a-3p, hsa-miR-200a-3p, hsa-miR-1228-3p, hsa-miR-5089-5p, hsa-miR-6889-5p, hsa-miR-1277-5p, hsa-miR-6501-5p, hsa-miR-552-5p, hsa-miR-6788-5p, hsa-miR-6165, hsa-miR-4269, hsa-miR-6751-5p, hsa-miR-520c-3p, hsa-miR-619-5p, hsa-miR-4524b-3p, hsa-miR-17-5p, hsa-miR-6831-5p,
hsa-miR-302d-5p, hsa-miR-5692b, hsa-miR-590-3p, hsa-miR-6820-3p, hsa-miR-6745, hsa-miR-520b-3p, hsa-miR-6750-3p, hsa-miR-4775, hsa-miR-107, hsa-miR-6134, hsa-miR-4706, hsa-miR-6793-3p, hsa-miR-30c-2-3p, hsa-miR-744-3p, hsa-miR-98-5p, hsa-miR-4524a-3p, hsa-miR-6884-3p, hsa-miR-141-3p, hsa-miR-1972, hsa-miR-363-5p, hsa-miR-6892-3p, hsa-miR-519c-3p, hsa-miR-335-3p, hsa-miR-372-3p, hsa-miR-3195,
hsa-miR-302d-3p, hsa-miR-4749-5p, hsa-miR-302c-3p, hsa-miR-34b-3p, hsa-let-7f-5p, hsa-miR-4715-3p, hsa-miR-2682-3p, hsa-miR-34c-3p, hsa-miR-4287, hsa-miR-29c-3p, hsa-miR-128-2-5p, hsa-miR-106a-5p, hsa-miR-28-3p, hsa-miR-3164, hsa-miR-1183, hsa-miR-30c-1-3p, hsa-miR-4742-5p, hsa-miR-4651, hsa-miR-6510-5p, hsa-miR-4305, hsa-miR-181a-2-3p, hsa-let-7d-5p, hsa-miR-103a-3p, hsa-miR-128-1-5p, hsa-miR-6781-3p,
hsa-miR-5692c, hsa-miR-373-3p, hsa-miR-1233-5p, hsa-miR-129-5p, hsa-miR-4294, hsa-let-7a-5p, hsa-miR-1266-3p, hsa-miR-6762-5p, hsa-miR-7856-5p, hsa-miR-5692a, hsa-miR-449b-3p, hsa-miR-302b-5p, hsa-miR-5004-3p, hsa-miR-1199-5p, hsa-miR-335-5p, hsa-miR-6506-5p, hsa-let-7c-5p, hsa-miR-3150b-3p, hsa-let-7b-5p, hsa-miR-6715b-5p, hsa-miR-29a-3p, hsa-miR-518a-5p, hsa-miR-4252, hsa-miR-6722-3p, hsa-miR-544b,
hsa-miR-4260, hsa-miR-6731-5p, hsa-miR-6786-5p, hsa-miR-3672, hsa-miR-505-5p, hsa-miR-6864-3p, hsa-miR-1976, hsa-miR-450a-2-3p, hsa-miR-19a-3p, hsa-miR-4444, hsa-miR-6759-3p, hsa-miR-614, hsa-miR-548e-5p, hsa-miR-2276-5p, hsa-miR-6773-3p, hsa-miR-302a-3p, hsa-miR-4529-5p, hsa-miR-4279, hsa-miR-302e, hsa-miR-205-5p, hsa-miR-513b-5p, hsa-miR-320a-3p, hsa-miR-1250-3p, hsa-miR-6835-5p, hsa-miR-5572,
hsa-miR-643, hsa-miR-548aw, hsa-miR-510-5p, hsa-miR-153-5p, hsa-miR-4735-5p, hsa-miR-4644, hsa-miR-3074-3p, hsa-miR-3137, hsa-miR-5699-5p, hsa-miR-4703-5p, hsa-miR-185-5p, hsa-miR-155-5p, hsa-miR-16-5p, hsa-miR-6760-3p, hsa-miR-10b-3p, hsa-miR-124-3p, hsa-miR-6845-5p, hsa-miR-6842-5p, hsa-miR-4423-5p, hsa-miR-4692, hsa-miR-642a-5p, hsa-miR-4447, hsa-miR-5696, hsa-let-7g-5p, hsa-miR-199a-3p,
hsa-miR-527, hsa-miR-7156-3p, hsa-let-7i-5p, hsa-miR-367-5p, hsa-miR-1909-3p, hsa-miR-4712-3p, hsa-miR-4514

microRNA set: regulation of cytokine production involved in inflammatory response (GO:1900015)
